GO term: natural killer cell tolerance induction
Species: Homo sapiens
Database: Gene Ontology annotations
Description: Tolerance induction of natural killer cells.
Identifier: GO:0002519
Synonyms: NK cell tolerance induction
Parent terms: is a tolerance induction
Aspect: biological process
Evidence codes: IDA direct assay; IMP mutant phenotype

Genes annotated directly (3):
- LGALS9 (galectin 9): involved in, IMP PMID:25578313
- HAVCR2 (hepatitis A virus cellular receptor 2): involved in, IMP PMID:25578313
- HLA-E (major histocompatibility complex, class I, E): involved in, IDA PMID:9486650
